Organism: Homo sapiens
Source: DGIdb

Targets (4):
- CYP24A1 (cytochrome P450 family 24 subfamily A member 1): PharmGKB
- IFNL3 (interferon lambda 3): FDA, PharmGKB
- IFNL4 (interferon lambda 4 (gene/pseudogene)): PharmGKB
- VDR (vitamin D receptor): PharmGKB

Compound: DACLATASVIR
